Organism: Homo sapiens
Source: DisGeNET, curated associations
Class: Disease or Syndrome

Associated genes (5):
- BUB1B (BUB1 mitotic checkpoint serine/threonine kinase B): score 1.00; CLINGEN, CTD, GENOMICS_ENGLAND, ORPHANET, UNIPROT; 6 papers
- CEP57 (centrosomal protein 57): score 0.64; CTD, ORPHANET; 3 papers
- TRIP13 (thyroid hormone receptor interactor 13): score 0.50; CTD, ORPHANET; 1 papers
- BUB1 (BUB1 mitotic checkpoint serine/threonine kinase): score 0.31; ORPHANET; 1 papers
- BUB3 (BUB3 mitotic checkpoint protein): score 0.31; ORPHANET; 1 papers

Disease: Mosaic variegated aneuploidy syndrome 1
UMLS: C1850343
